AXITINIB
Homo sapiens, Probes & Drugs

Targets (56):
- ABL1 (ABL proto-oncogene 1, non-receptor tyrosine kinase): biochemical pActivity 8.5
- ALK (ALK receptor tyrosine kinase): biochemical pActivity 5.7
- AURKA (aurora kinase A): biochemical pActivity 7.38
- AURKB (aurora kinase B): biochemical pActivity 8.1
- AXL (AXL receptor tyrosine kinase): biochemical pActivity 6.8
- BLK (BLK proto-oncogene, Src family tyrosine kinase): biochemical pActivity 6.3
- BRSK1 (BR serine/threonine kinase 1): biochemical pActivity 6.6
- CAMK2D (calcium/calmodulin dependent protein kinase II delta): biochemical pActivity 5.3
- CAMK2G (calcium/calmodulin dependent protein kinase II gamma): biochemical pActivity 5.2
- CDK2 (cyclin dependent kinase 2): biochemical pActivity 5.1
- CSF1R (colony stimulating factor 1 receptor): biochemical pActivity 7.1
- CSNK2A1 (casein kinase 2 alpha 1): biochemical pActivity 5.5
- DCLK1 (doublecortin like kinase 1): biochemical pActivity 5.2
- FECH (ferrochelatase): biochemical pActivity 5.51
- FGFR1 (fibroblast growth factor receptor 1): biochemical pActivity 7.3
- FGFR3 (fibroblast growth factor receptor 3): biochemical pActivity 7.2
- FLT1 (fms related receptor tyrosine kinase 1): biochemical pActivity 8.1
- FLT4 (fms related receptor tyrosine kinase 4): biochemical pActivity 7.7
- IKBKE (inhibitor of nuclear factor kappa B kinase subunit epsilon): biochemical pActivity 5.7
- IRAK1 (interleukin 1 receptor associated kinase 1): biochemical pActivity 5.2
- KDR (kinase insert domain receptor): biochemical pActivity 8.4
- KIT (KIT proto-oncogene, receptor tyrosine kinase): biochemical pActivity 8.0
- LCK (LCK proto-oncogene, Src family tyrosine kinase): biochemical pActivity 5.8
- LIMK1 (LIM domain kinase 1): biochemical pActivity 6.1
- LRRK2 (leucine rich repeat kinase 2): biochemical pActivity 7.7
- LYN (LYN proto-oncogene, Src family tyrosine kinase): biochemical pActivity 6.5
- MAP3K20 (mitogen-activated protein kinase kinase kinase 20): biochemical pActivity 5.9
- MAP4K2 (mitogen-activated protein kinase kinase kinase kinase 2): biochemical pActivity 6.5
- MAP4K4 (mitogen-activated protein kinase kinase kinase kinase 4): biochemical pActivity 6.8
- MAP4K5 (mitogen-activated protein kinase kinase kinase kinase 5): biochemical pActivity 6.6
- MAPK14 (mitogen-activated protein kinase 14): biochemical pActivity 5.5
- MARK2 (microtubule affinity regulating kinase 2): biochemical pActivity 6.3
- MARK3 (microtubule affinity regulating kinase 3): biochemical pActivity 6.0
- MET (MET proto-oncogene, receptor tyrosine kinase): biochemical pActivity 5.8
- MINK1 (misshapen like kinase 1): biochemical pActivity 6.4
- MKNK2 (MAPK interacting serine/threonine kinase 2): biochemical pActivity 5.2
- MST1R (macrophage stimulating 1 receptor): biochemical pActivity 6.6
- NTRK2 (neurotrophic receptor tyrosine kinase 2): biochemical pActivity 5.9
- PAK4 (p21 (RAC1) activated kinase 4): biochemical pActivity 5.6
- PDGFRA (platelet derived growth factor receptor alpha): biochemical pActivity 8.2
- PDGFRB (platelet derived growth factor receptor beta): biochemical pActivity 9.2
- PDPK1 (3-phosphoinositide dependent protein kinase 1): biochemical pActivity 5.7
- PHKG2 (phosphorylase kinase catalytic subunit gamma 2): biochemical pActivity 5.4
- PKN2 (protein kinase N2): biochemical pActivity 6.0
- PLK4 (polo like kinase 4): biochemical pActivity 7.7
- PRKAA1 (protein kinase AMP-activated catalytic subunit alpha 1): biochemical pActivity 6.6
- RET (ret proto-oncogene): biochemical pActivity 6.8
- ROCK2 (Rho associated coiled-coil containing protein kinase 2): biochemical pActivity 5.5
- RPS6KA3 (ribosomal protein S6 kinase A3): biochemical pActivity 6.1
- RPS6KB1 (ribosomal protein S6 kinase B1): biochemical pActivity 5.6
- SLK (STE20 like kinase): biochemical pActivity 6.6
- SRPK1 (SRSF protein kinase 1): biochemical pActivity 5.2
- STK3 (serine/threonine kinase 3): biochemical pActivity 6.4
- TBK1 (TANK binding kinase 1): biochemical pActivity 5.8
- TSSK1B (testis specific serine kinase 1B): biochemical pActivity 5.9
- TYK2 (tyrosine kinase 2): biochemical pActivity 6.5
